# U4 snRNA binding (GO:0030621)

Organism: Mus musculus
Source: miEAA, GO Annotations indirect mature

microRNAs (17):
- mmu-miR-290a-5p
- mmu-miR-1892
- mmu-miR-5120
- mmu-miR-5135
- mmu-miR-1195
- mmu-miR-129-1-3p
- mmu-miR-139-5p
- mmu-miR-335-5p
- mmu-miR-1896
- mmu-miR-292a-5p
- mmu-miR-335-3p
- mmu-miR-804
- mmu-miR-3089-5p
- mmu-miR-3961
- mmu-miR-1298-5p
- mmu-miR-129-2-3p
- mmu-miR-669b-5p
